Set: RNA binding
Species: Homo sapiens
Database: Harmonizome dataset GO Molecular Function Annotations 2023
Description: Interacting selectively and non-covalently with an RNA molecule or a portion thereof. (Gene Ontology, GO_0003723)
Link: http://amigo.geneontology.org/amigo/term/GO:0003723
Set type: molecular function
Association: gene-molecular function associations from curated gene annotations
Measurement: association by literature curation

Genes (1412):
A1CF, AARS1, AARS2, AATF, ABCF1, ABT1, ACAA2, ACIN1, ACO1, ACTN1, ACTN4, ADAD1, ADAD2, ADAR, ADARB1, ADARB2, ADAT1, ADD1, ADK, AFF2, AGFG1, AGO1, AGO2, AGO3, AGO4,
AHNAK, AICDA, AIMP1, AKAP1, AKAP17A, AKAP8, AKAP8L, ALDH18A1, ALDH6A1, ALDOA, ALG13, ALKBH1, ALKBH5, ALKBH8, ALYREF, ANG, ANKHD1, ANKRD17, ANP32A, ANXA11, ANXA2, ANXA7, APEH, APEX1, API5,
APOBEC1, APOBEC2, APOBEC3A, APOBEC3B, APOBEC3C, APOBEC3D, APOBEC3F, APOBEC3G, APOBEC3H, APTX, AQR, ARCN1, ARF1, ARHGEF1, ARL6IP4, ASCC3, ASS1, ATP5F1A, ATP5F1C, ATXN2, ATXN2L, BAG4, BARD1, BAZ2A, BCCIP,
BCDIN3D, BCLAF1, BICC1, BMS1, BOP1, BRCA1, BRIX1, BST2, BTF3, BUD13, BUD23, BYSL, BZW1, C11orf68, C14orf93, C1D, C1orf35, C1orf52, C1QBP, C2orf15, C4BPA, C6orf52, CACTIN, CALR, CANX,
CAPRIN1, CARS1, CASC3, CASP7, CAST, CAVIN1, CCAR1, CCAR2, CCDC124, CCDC137, CCDC47, CCDC59, CCDC86, CCDC9, CCDC9B, CCT3, CCT4, CCT6A, CDC40, CDC42EP4, CDC5L, CDK11B, CDK13, CDKN2A, CELF1,
CELF2, CELF3, CELF4, CELF5, CELF6, CFAP20, CFAP65, CHCHD1, CHD2, CHD3, CHERP, CHLSN, CHTOP, CIRBP, CISD2, CKAP4, CLK3, CLNS1A, CLTC, CLUH, CMSS1, CNBP, CNGB1, CNOT1, CNOT4,
COA6, COL14A1, CORO1A, CPEB2, CPEB3, CPEB4, CPNE3, CPSF2, CPSF3, CPSF4, CPSF6, CPSF7, CRKL, CRNKL1, CS, CSDC2, CSDE1, CSNK1E, CSRP1, CSTB, CSTF1, CSTF2, CSTF2T, CSTF3, CTNNA1,
CTU1, CWC15, CWC22, DALRD3, DAP3, DARS1, DARS2, DAZ2, DAZAP1, DAZL, DBR1, DCAF13, DCD, DCN, DCP1A, DCP1B, DCP2, DDIT3, DDX1, DDX10, DDX11, DDX17, DDX18, DDX19A, DDX19B,
DDX20, DDX21, DDX23, DDX24, DDX25, DDX27, DDX28, DDX31, DDX39A, DDX39B, DDX3X, DDX3Y, DDX4, DDX41, DDX42, DDX43, DDX46, DDX47, DDX49, DDX5, DDX50, DDX51, DDX52, DDX53, DDX54,
DDX55, DDX56, DDX59, DDX6, DDX60, DDX60L, DEK, DENR, DGCR8, DHFR, DHFR2, DHX15, DHX16, DHX29, DHX30, DHX32, DHX33, DHX34, DHX35, DHX36, DHX37, DHX38, DHX40, DHX57, DHX58,
DHX8, DHX9, DIAPH1, DICER1, DIDO1, DIMT1, DKC1, DMGDH, DNA2, DNAJC2, DNAJC21, DND1, DNM1, DNTTIP2, DPPA5, DQX1, DRG2, DROSHA, DSP, DUS2, DUS3L, DUSP11, DUSP14, DUT, DXO,
DYNC1H1, DYNC1LI1, DZIP3, EBNA1BP2, EDC3, EDF1, EEF1A1, EEF2, EFTUD2, EIF1, EIF1AX, EIF1B, EIF2AK2, EIF2AK4, EIF2S1, EIF2S2, EIF2S3, EIF2S3B, EIF3B, EIF3C, EIF3D, EIF3E, EIF3G, EIF3H, EIF3I,
EIF3L, EIF4A1, EIF4A2, EIF4A3, EIF4B, EIF4E, EIF4E2, EIF4ENIF1, EIF4G1, EIF4G2, EIF4G3, EIF4H, EIF5, EIF5A, EIF5B, EIF6, ELAC2, ELAPOR1, ELAVL1, ELAVL2, ELP1, ELP5, EMG1, ENDOU, ENDOV,
ENO1, EPPK1, EPRS1, ERAL1, ERH, ERI1, ERI3, ERVK-10, ERVK-11, ERVK-18, ERVK-25, ERVK-6, ERVK-7, ERVK-8, ESF1, ESRP1, ESRP2, ETF1, EWSR1, EXD1, EXOSC1, EXOSC10, EXOSC2, EXOSC3, EXOSC6,
EXOSC7, EXOSC9, EZR, FAM120A, FAM120C, FAM133B, FAM32A, FAM50A, FARS2, FARSA, FASN, FASTK, FASTKD1, FASTKD2, FASTKD3, FASTKD4, FASTKD5, FAU, FBL, FBLL1, FBRSL1, FCF1, FDPS, FIP1L1, FKBP3,
FKBP4, FLNA, FLNB, FLYWCH2, FMR1, FNDC3A, FNDC3B, FRG1, FSAF1, FSCN1, FTSJ3, FUBP1, FUBP3, FUS, FXR1, FXR2, FYTTD1, G3BP1, G3BP2, GANAB, GCN1, GDI2, GEMIN5, GFM1, GIGYF2,
GLRX3, GNL2, GNL3, GNL3L, GOLGB1, GOT2, GPATCH1, GPATCH4, GPATCH8, GPKOW, GRB2, GRN, GRSF1, GRWD1, GSPT1, GSPT2, GTF2E2, GTF2F1, GTPBP1, GTPBP10, GTPBP4, GTSF1, H1-0, H1-10, H1-2,
H1-3, H1-4, H1-5, H4C9, HABP4, HADHB, HARS2, HDAC2, HDGF, HDLBP, HEATR1, HEATR6, HELZ, HELZ2, HERC5, HEXIM1, HEXIM2, HLA-A, HLTF, HMGA1, HMGB1, HMGB2, HMGB3, HMGN2, HMGN5,
HNRNPA0, HNRNPA1, HNRNPA2B1, HNRNPA3, HNRNPAB, HNRNPC, HNRNPCL1, HNRNPCL2, HNRNPCL3, HNRNPD, HNRNPDL, HNRNPF, HNRNPH1, HNRNPH2, HNRNPH3, HNRNPK, HNRNPL, HNRNPLL, HNRNPM, HNRNPR, HNRNPU, HNRNPUL1, HNRNPUL2, HOXB6, HSD17B10,
HSP90AA1, HSP90AB1, HSP90B1, HSP90B2P, HSPA1A, HSPA1B, HSPA8, HSPA9, HSPB1, HSPD1, HSPE1, HTATSF1, HUWE1, IBA57, IFI16, IFIH1, IFIT1, IFIT1B, IFIT2, IFIT5, IGF2BP1, IGF2BP2, IGF2BP3, IGHMBP2, ILF2,
ILF3, IMMT, IPO5, IREB2, ISG20L2, ISY1, JAKMIP1, JMJD6, JUN, KARS1, KCTD12, KDM1A, KHDC1, KHDC1L, KHDC4, KHDRBS1, KHDRBS2, KHDRBS3, KHNYN, KHSRP, KIF1C, KIN, KMT2C, KNOP1, KPNA2,
KPNB1, KRI1, KRR1, KRT18, KTN1, KYAT3, L1TD1, LACTB2, LARP1, LARP1B, LARP4, LARP4B, LARP6, LARP7, LAS1L, LBR, LGALS1, LGALS3, LIN28A, LIN28B, LLPH, LOC100129520, LOC100132015, LOC105376906, LONP1,
LRP1, LRPPRC, LRRC47, LRRC59, LRRFIP1, LSM1, LSM10, LSM14A, LSM14B, LSM2, LSM3, LSM4, LSM5, LSM6, LSM7, LSM8, LTA4H, LTB4R2, LUC7L, LUC7L2, LUC7L3, LYAR, MACF1, MAGOH, MAGOHB,
MAK16, MANF, MAP3K20, MAP4, MAPRE1, MAPT, MARK2, MATR3, MAZ, MBNL1, MBNL2, MBNL3, MCAT, MCRS1, MDH2, MECP2, MEPCE, METAP2, METTL14, METTL16, METTL3, MEX3A, MEX3B, MEX3C, MEX3D,
MFAP1, MKI67, MKRN1, MKRN2, MKRN3, MOV10, MOV10L1, MPHOSPH10, MRM1, MRM3, MRPL1, MRPL10, MRPL11, MRPL12, MRPL13, MRPL14, MRPL16, MRPL19, MRPL2, MRPL20, MRPL21, MRPL22, MRPL23, MRPL27, MRPL28,
MRPL3, MRPL37, MRPL39, MRPL4, MRPL40, MRPL41, MRPL42, MRPL43, MRPL44, MRPL45, MRPL54, MRPL9, MRPS11, MRPS12, MRPS14, MRPS15, MRPS21, MRPS23, MRPS24, MRPS26, MRPS27, MRPS28, MRPS30, MRPS31, MRPS5,
MRPS7, MRPS9, MRTO4, MSI1, MSI2, MSN, MTCL1, MTDH, MTERF1, MTERF4, MTHFSD, MTIF2, MTO1, MTPAP, MTRES1, MTREX, MTRFR, MYBBP1A, MYEF2, MYH10, MYH4, MYH9, MYO18A, MYO5A, N4BP1,
NAA15, NANOS1, NANOS2, NANOS3, NAP1L1, NAP1L4, NAT10, NBPF10, NCBP1, NCBP2, NCBP2L, NCBP3, NCOA5, NDUFV3, NECTIN3, NEDD4, NELFCD, NELFE, NEMF, NFX1, NGDN, NGRN, NHP2, NIFK, NIP7,
NKAP, NKRF, NLRP1, NLRP11, NLRP6, NMD3, NME1, NOA1, NOC2L, NOC3L, NOC4L, NOCT, NOL10, NOL11, NOL12, NOL3, NOL4, NOL6, NOL7, NOL8, NOLC1, NOM1, NONO, NOP10, NOP14,
NOP16, NOP2, NOP53, NOP56, NOP58, NOSIP, NOVA1, NOVA2, NPM1, NPM2, NPM3, NQO1, NR0B1, NR5A1, NSA2, NSRP1, NSUN2, NSUN5, NSUN6, NTPCR, NUCKS1, NUCLEOLIN, NUDT1, NUDT16, NUDT16L1,
NUDT21, NUDT4, NUDT5, NUDT7, NUFIP1, NUFIP2, NUP42, NUP98, NUSAP1, NVL, NXF1, NXF2, NXF3, NXF5, NYNRIN, OAS1, OAS2, OAS3, OASL, OOEP, OTUD4, P4HB, PA2G4, PABPC1, PABPC4,
PABPN1, PARK7, PARN, PARP1, PARP12, PATL1, PATL2, PCBP1, PCBP2, PCBP3, PCBP4, PCDH20, PCDHGA9, PCF11, PCID2, PCSK9, PDAP1, PDCD11, PDIA3, PDIA4, PEBP1, PEF1, PEG10, PELP1, PES1,
PFN1, PHF5A, PHF6, PIN4, PINX1, PIWIL1, PKM, PKN2, PKP3, PLEC, PNISR, PNLDC1, PNN, PNO1, PNPT1, POLDIP3, POLR1G, POLR2A, POLR2B, POLR2G, POLRMT, POP1, POP4, POP5, POP7,
POU5F1, PPAN, PPARGC1A, PPARGC1B, PPHLN1, PPIA, PPIB, PPIE, PPIG, PPIL4, PPP1CC, PPP1R10, PPP1R8, PPRC1, PRDX1, PRKDC, PRKRA, PRKRIP1, PRMT1, PRP4K, PRPF3, PRPF31, PRPF38A, PRPF38B, PRPF40A,
PRPF40B, PRPF6, PRPF8, PRRC2A, PRRC2B, PRRC2C, PSIP1, PSMA1, PSMA6, PSMC1, PSMD2, PSMD4, PSPC1, PSTK, PTBP1, PTBP2, PTBP3, PTCD1, PTCD2, PTCD3, PTEN, PTPN1, PTRH1, PUF60, PUM1,
PUM2, PUM3, PURA, PURB, PURG, PUS1, PUS10, PUS7, PWP2, PYM1, QKI, R3HDM1, R3HDM2, RACK1, RAD51AP1, RADX, RAE1, RALY, RALYL, RAMAC, RAMACL, RAN, RANGAP1, RARS2, RAVER1,
RAVER2, RBBP6, RBFOX1, RBFOX2, RBFOX3, RBM10, RBM11, RBM12, RBM12B, RBM14, RBM15, RBM15B, RBM18, RBM19, RBM20, RBM22, RBM25, RBM26, RBM27, RBM28, RBM3, RBM33, RBM34, RBM38, RBM39,
RBM4, RBM42, RBM45, RBM46, RBM47, RBM4B, RBM5, RBM6, RBM7, RBM8A, RBMS1, RBMS2, RBMX, RBMX2, RBMXL1, RBMXL2, RBMXL3, RBMY1A1, RBMY1B, RBMY1E, RBMY1F, RBPMS, RBPMS2, RC3H1, RC3H2,
RCAN3, RCC1L, RCC2, RDX, REPIN1, REXO4, RFTN1, RIDA, RIGI, RIMS1, RNASEH1, RNASEL, RNMT, RNPS1, RO60, ROCK2, RP9, RPF2, RPGR, RPL10, RPL10A, RPL11, RPL12, RPL13, RPL13A,
RPL14, RPL15, RPL17, RPL18, RPL18A, RPL19, RPL21, RPL22, RPL22L1, RPL23A, RPL24, RPL26, RPL26L1, RPL27, RPL27A, RPL28, RPL29, RPL3, RPL30, RPL31, RPL32, RPL34, RPL35, RPL35A, RPL36,
RPL36AL, RPL37, RPL37A, RPL38, RPL39, RPL3L, RPL4, RPL41, RPL5, RPL6, RPL7, RPL7A, RPL7L1, RPL8, RPL9, RPLP0, RPP14, RPP21, RPP25, RPP25L, RPP30, RPP38, RPP40, RPS10, RPS10P5,
RPS11, RPS13, RPS14, RPS15, RPS15A, RPS16, RPS17, RPS18, RPS19, RPS19BP1, RPS2, RPS20, RPS21, RPS23, RPS24, RPS25, RPS26, RPS26P11, RPS27, RPS27A, RPS27L, RPS28, RPS3, RPS3A, RPS4X,
RPS4Y1, RPS4Y2, RPS5, RPS6, RPS7, RPS8, RPS9, RPSA, RPUSD2, RPUSD3, RPUSD4, RRBP1, RRP1, RRP12, RRP1B, RRP36, RRP7A, RRP8, RRP9, RRS1, RSL1D1, RSRC2, RTCA, RTCB, RTF1,
RTN4, RTRAF, S100A16, S100A4, SAFB, SAFB2, SAMD4A, SAMD4B, SAMHD1, SAMSN1, SAP18, SARNP, SARS1, SARS2, SART1, SART3, SBDS, SCAF11, SCAF4, SCAF8, SDE2, SEC23IP, SEC61B, SEC63, SECISBP2,
SECISBP2L, SELENOH, SEPSECS, SERBP1, SERPINH1, SETX, SF3A1, SF3A2, SF3A3, SF3B1, SF3B2, SF3B4, SF3B5, SF3B6, SFPQ, SGCG, SHFL, SIRT6, SLBP, SLC16A3, SLC25A11, SLC25A5, SLC3A2, SLC4A1AP, SLFN11,
SLFN13, SLIRP, SLPI, SLTM, SMC1A, SMG1, SMG5, SMG6, SMG7, SMNDC1, SND1, SNHG28, SNIP1, SNRNP200, SNRNP35, SNRNP40, SNRNP70, SNRPA, SNRPA1, SNRPB, SNRPD1, SNRPD2, SNRPD3, SNRPF, SNRPG,
SNRPGP15, SNTB2, SNU13, SNUPN, SNW1, SON, SORBS2, SPATS2, SPATS2L, SPEN, SPOUT1, SPPL2B, SPTBN1, SRBD1, SREK1, SRF, SRFBP1, SRP14, SRP19, SRP54, SRP68, SRP72, SRP9, SRPK1, SRPK2,
SRPRA, SRRM1, SRRM2, SRRM3, SRRM4, SRRT, SRSF1, SRSF10, SRSF11, SRSF12, SRSF2, SRSF3, SRSF4, SRSF5, SRSF6, SRSF7, SRSF8, SRSF9, SSB, SSBP1, SSRP1, STAT3, STAU1, STAU2, STIP1,
STRAP, STRBP, STXBP1, SUB1, SUCLG1, SUGP1, SUGP2, SUMO1, SUMO2, SUPT16H, SUPT5H, SUPT6H, SUPV3L1, SURF6, SYF2, SYNCRIP, SYNE1, TAF15, TARBP2, TARDBP, TASOR, TBCA, TBL2, TBL3, TCERG1,
TCF20, TCOF1, TCP1, TDRD3, TDRD7, TDRD9, TEFM, TENT4B, TENT5A, TERT, TES, TEX13A, TEX13B, TFAM, TFB1M, TFB2M, TFRC, THG1L, THOC2, THOC5, THRAP3, THUMPD1, TIA1, TIAL1, TLR3,
TLR7, TLR8, TMSB4X, TNIP1, TNPO1, TNRC6A, TNRC6B, TNS1, TOE1, TOP1, TOP2A, TOP3B, TPD52L2, TPR, TPT1, TRA2A, TRA2B, TRIM25, TRIM28, TRIM32, TRIM56, TRIP6, TRMT1, TRMT10A, TRMT10B,
TRMT10C, TRMT1L, TRMT2A, TRMT6, TRMT9B, TRNAU1AP, TRNT1, TRUB1, TRUB2, TSFM, TSLIG3A, TSLIG3B, TSN, TSNAX, TSR1, TUBA1B, TUBB4B, TUFM, TUT1, TUT4, TUT7, TWF2, TXN, TYW5, U2AF1,
U2AF2, U2SURP, UBA1, UBAP2, UBAP2L, UBE2I, UBE2L3, UBE2N, UBE2O, UBFD1, UBTF, UCHL5, UNC50, UNK, UPF1, UPF3A, UPF3B, URB1, USO1, USP10, USP17L24, USP17L6P, USP36, UTP11, UTP14A,
UTP15, UTP18, UTP20, UTP23, UTP25, UTP3, UTP4, UTP6, VCP, VIM, VIRMA, VSIG8, WBP11, WBP4, WDR3, WDR33, WDR36, WDR43, WDR46, WDR6, WDR75, WRAP53, XIRP1, XPO5, XPOT,
XRCC5, XRCC6, XRN1, XRN2, YARS1, YARS2, YBX1, YBX3, YLPM1, YRDC, YTHDC1, YTHDC2, YTHDF1, YTHDF2, YTHDF3, YWHAE, YWHAG, YWHAZ, YY1, ZBED4, ZC3H10, ZC3H11A, ZC3H12A, ZC3H12B, ZC3H12C,
ZC3H12D, ZC3H13, ZC3H14, ZC3H15, ZC3H4, ZC3H7A, ZC3H7B, ZC3H8, ZC3HAV1, ZCCHC13, ZCCHC17, ZCCHC24, ZCCHC3, ZCCHC7, ZCCHC8, ZCCHC9, ZCRB1, ZFP36, ZFP36L1, ZFP36L2, ZFR, ZFR2, ZMAT3, ZNF106, ZNF207,
ZNF239, ZNF326, ZNF346, ZNF385A, ZNF579, ZNF598, ZNF622, ZNF638, ZNF768, ZNFX1, ZRANB2, ZYX
